GO term: positive regulation of potassium ion transport
Species: Arabidopsis thaliana
Database: Gene Ontology annotations
Description: Any process that activates or increases the frequency, rate or extent of the directed movement of potassium ions (K+) into, out of or within a cell, or between cells, by means of some agent such as a transporter or pore.
Identifier: GO:0043268
Synonyms: positive regulation of K+ transport; positive regulation of potassium transport; up regulation of potassium ion transport; up-regulation of potassium ion transport; upregulation of potassium ion transport
Parent terms: is a regulation of potassium ion transport; is a positive regulation of monoatomic ion transport
Regulates: positively regulates potassium ion transport
Child terms with annotated genes: positive regulation of potassium ion transmembrane transport (1)
Aspect: biological process
Evidence codes: IGI genetic interaction; IMP mutant phenotype

Genes annotated directly (2):
- BAG4 (BCL-2-associated athanogene 4): acts upstream of or within, IGI with KAT1 PMID:31451552
- QSOX1 (quiescin-sulfhydryl oxidase 1): involved in, IMP PMID:17568770

Further genes annotated to more specific terms (1):
ARF2
